# CBX6 (chromobox 6)

Organism: Homo sapiens
Source: TransmiR v3, ChIP-seq

Level 2: binding at a promoter supported by high-throughput data (2):
hsa-mir-4461, hsa-mir-4485
